G-protein beta-subunit binding
Gallus gallus, Gene Ontology annotations

Binding to a G-protein beta subunit.

Identifier: GO:0031681
Synonyms: G-beta protein subunit binding
Parent terms: is a protein binding
Aspect: molecular function
Evidence codes: IBA biological aspect of ancestor; IEA electronic annotation

Genes annotated directly (1):
- RASD1 (ras related dexamethasone induced 1): enables, IBA

Genes annotated directly: enables, IEA (10):
- GNG10 (G protein subunit gamma 10)
- GNG11 (G protein subunit gamma 11)
- GNG12 (G protein subunit gamma 12)
- GNG13 (G protein subunit gamma 13)
- GNG2 (G protein subunit gamma 2)
- GNG4 (G protein subunit gamma 4)
- GNG5 (G protein subunit gamma 5)
- GNG7 (G protein subunit gamma 7)
- GNGT2 (G protein subunit gamma transducin 2)
- RGS7 (regulator of G protein signaling 7)
